GO Biological Process Annotations 2015
Organism: Homo sapiens
Source: Harmonizome

DCPS, NCBP1, NCBP2, RBM22, SART1, WBP4 (mrna cis splicing, via spliceosome; The joining together, after removal of an intervening sequence composed of one or more introns, of two segments of the same RNA molecule via spliceosomal catalysis to produce an mRNA composed only of exon sequences that all came from the same primary transcript. (Gene Ontology, GO_0045292))
KIFAP3 (positive regulation of calcium-dependent cell-cell adhesion; Any process that activates or increases the frequency, rate or extent of calcium-dependent cell-cell adhesion. (Gene Ontology, GO_0046587))
CDK9, CTR9, RNF20, RNF40 (regulation of histone h2b ubiquitination; Any process that modulates the frequency, rate or extent of histone H2B ubiquitination. (Gene Ontology, GO_2001166))
GAPDH (peptidyl-cysteine s-trans-nitrosylation; Transfer of a nitric oxide (NO) group from one cysteine residue to another. (Gene Ontology, GO_0035606))
NCOA1 (regulation of transcription by galactose; Any process involving galactose that modulates the frequency, rate or extent or transcription. (Gene Ontology, GO_0000409))
ATG5, ATG7, CTBP1, SIRT1, SPI1 (negative regulation of histone h4 acetylation; Any process that decreases the rate, frequency, or extent of histone H4 acetylation, the modification of histone H4 by the addition of an acetyl group. (Gene Ontology, GO_0090241))
PRKN, XIAP (positive regulation of protein linear polyubiquitination; Any process that activates or increases the frequency, rate or extent of protein linear polyubiquitination. (Gene Ontology, GO_1902530))
NR1H2, NR1H3 (regulation of secretion of lysosomal enzymes; Any process that modulates the rate, frequency or extent of secretion of lysosomal enzymes, the controlled release of lysosomal enzymes by a cell. (Gene Ontology, GO_0090182))
PTPN2 (negative regulation of prolactin signaling pathway; Any process that stops, prevents or reduces the frequency, rate or extent of prolactin signaling pathway. (Gene Ontology, GO_1902212))
EGF, NFKB1, PDGFB (positive regulation of hyaluronan biosynthetic process; Any process that activates or increases the frequency, rate or extent of hyaluronan biosynthetic process. (Gene Ontology, GO_1900127))
CCL23 (negative regulation of c-c chemokine binding; Any process that stops, prevents or reduces the frequency, rate or extent of C-C chemokine binding. (Gene Ontology, GO_2001264))
ALDH1A2, ALDH8A1, CYP1A1, DHRS9 (9-cis-retinoic acid metabolic process; The chemical reactions and pathways involving 9-cis-retinoic acid, a metabolically active vitamin A derivative. (Gene Ontology, GO_0042905))
HPX, MED1, NLRC5, TXK (positive regulation of response to interferon-gamma; Any process that decreases the rate, frequency or extent of a response to interferon-gamma. Response to interferon gamma is a change in state or activity of a cell or an organism (in terms of movement, secretion, enzyme production, gene expression, etc.) as a result of an interferon-gamma stimulus. (Gene Ontology, GO_0060332))
ABCA7, C2, C3, CCL2, MFGE8 (positive regulation of apoptotic cell clearance; Any process that activates or increases the frequency, rate or extent of apoptotic cell clearance. (Gene Ontology, GO_2000427))
ABCA7 (positive regulation of beta-amyloid clearance; Any process that activates or increases the frequency, rate or extent of beta-amyloid clearance. (Gene Ontology, GO_1900223))
SPATA22, SYCP1, TEX12 (meiotic dna repair synthesis; During meiosis, the synthesis of DNA proceeding from the broken 3' single-strand DNA end that uses the homologous intact duplex as the template. (Gene Ontology, GO_0000711))
CDH3, TYRP1, ZEB2 (positive regulation of melanin biosynthetic process; Any process that activates or increases the rate or extent of the chemical reactions and pathways resulting in the formation of melanin. (Gene Ontology, GO_0048023))
IFNG, IL1B, TNF (positive regulation of vitamin metabolic process; Any process that activates or increases the frequency, rate or extent of the chemical reactions and pathways involving a vitamin, one of a number of unrelated organic substances that occur in many foods in small amounts and that are necessary in trace amounts for the normal metabolic functioning of the body. (Gene Ontology, GO_0046136))
STC1 (negative regulation of renal phosphate excretion; Any process that stops, prevents or reduces the frequency, rate or extent of renal phosphate excretion. (Gene Ontology, GO_1903403))
LAMB2 (axon extension involved in regeneration; Long distance growth of a single axon process involved in regeneration of the neuron. (Gene Ontology, GO_0048677))
AGBL5 (protein branching point deglutamylation; The removal of a branching point glutamate residue. A branching point glutamate connects a glutamate side chain to a gene-encoded glutamate residue. (Gene Ontology, GO_0035611))
IRF4 (positive regulation of interleukin-13 biosynthetic process; Any process that activates or increases the frequency, rate or extent of the chemical reactions and pathways resulting in the formation of interleukin-13. (Gene Ontology, GO_0045368))
MKKS, NPHP3 (convergent extension involved in gastrulation; The morphogenetic process in which an epithelium narrows along one axis and lengthens in a perpendicular axis usually resulting in the formation of the three primary germ layers, ectoderm, mesoderm and endoderm. (Gene Ontology, GO_0060027))
SLC25A15, SLC7A2 (l-ornithine transmembrane transport; The directed movement of L-ornithine across a membrane. (Gene Ontology, GO_1903352))
ERN1 (peptidyl-serine trans-autophosphorylation; The phosphorylation of a peptidyl-serine to form peptidyl-O-phospho-L-serine on an identical protein. For example, phosphorylation by the other kinase within a homodimer. (Gene Ontology, GO_1990579))
COMT, CTNNB1, PXYLP1, TCF7L2 (positive regulation of sulfur metabolic process; Any process that activates or increases the frequency, rate or extent of the chemical reactions and pathways involving sulfur or compounds containing sulfur. (Gene Ontology, GO_0051176))
PARK7, TRIM21 (negative regulation of protein deubiquitination; Any process that decreases the frequency, rate or extent of protein deubiquitination. Protein deubiquitination is the removal of one or more ubiquitin groups from a protein. (Gene Ontology, GO_0090086))
SLC7A2 (l-arginine transmembrane transport; The directed movement of L-arginine across a membrane. (Gene Ontology, GO_1903400))
KCNJ1, KLHL3, SGK1, NHERF1, WNK4 (renal sodium ion transport; The directed movement of sodium ions (Na+) by the kidney. (Gene Ontology, GO_0003096))
GUK1 (purine deoxyribonucleoside monophosphate metabolic process; The chemical reactions and pathways involving purine deoxyribonucleoside monophosphate, a compound consisting of a purine base linked to a deoxyribose sugar esterified with phosphate on the sugar. (Gene Ontology, GO_0009170))
